# catalytic step 2 spliceosome

Organism: Candida dubliniensis CD36
Source: Gene Ontology annotations
Aspect: cellular component
Evidence codes: IEA electronic annotation

A spliceosomal complex that contains three snRNPs, including U5, bound to a splicing intermediate in which the first catalytic cleavage of the 5' splice site has occurred. The precise subunit composition differs significantly from that of the catalytic step 1, or activated, spliceosome, and includes many proteins in addition to those found in the associated snRNPs.

Genes annotated directly (1):
- CD36_11930 (uncharacterized protein): part of, IEA

Identifier: GO:0071013
Parent terms: is a spliceosomal complex; is a catalytic complex
